Organism: Mus musculus (genes given as human orthologs)
Source: Harmonizome dataset MPO Gene-Phenotype Associations
Set type: phenotype
Association: gene-phenotype associations from phenotyping studies of knockout mice
Measurement: association by various assays depending on phenotype

Genes (9):
- PAX9 (paired box 9)
- EDNRB (endothelin receptor type B)
- DLX2 (distal-less homeobox 2)
- GLI2 (GLI family zinc finger 2)
- CYP51A1 (cytochrome P450 family 51 subfamily A member 1)
- JAG2 (jagged canonical Notch ligand 2)
- MSX1 (msh homeobox 1)
- PRRX1 (paired related homeobox 1)
- DLX5 (distal-less homeobox 5)

Set: absent palatine bone horizontal plate
missing bony plate of the palatine bone that normally fuses with maxillary shelf to form secondary (hard) palate (Mammalian Phenotype Ontology, MP_0000431)
Link: http://www.informatics.jax.org/searches/Phat.cgi?id=MP:0000431
